Golgi to endosome transport
Macaca mulatta, Gene Ontology annotations

The directed movement of substances from the Golgi to early sorting endosomes. Clathrin vesicles transport substances from the trans-Golgi to endosomes.

Identifier: GO:0006895
Synonyms: Golgi to endosome vesicle-mediated transport; TGN to endosome transport; trans-Golgi to endosome transport
Parent terms: is a post-Golgi vesicle-mediated transport; is a cytosolic transport
Aspect: biological process
Evidence codes: IBA biological aspect of ancestor; IEA electronic annotation

Genes annotated directly (6):
- AP1AR (adaptor related protein complex 1 associated regulatory protein): involved in, IEA; IBA
- AP1G1 (adaptor related protein complex 1 subunit gamma 1): involved in, IBA
- AP1G2 (adaptor related protein complex 1 subunit gamma 2): involved in, IBA
- KLHL20 (kelch like family member 20): involved in, IBA; IEA
- SORT1 (sortilin 1): involved in, IBA; IEA
- SYS1 (SYS1 golgi trafficking protein): involved in, IBA

Genes annotated directly: involved in, IEA (7):
- AP4M1 (adaptor related protein complex 4 subunit mu 1)
- EPS15 (epidermal growth factor receptor pathway substrate 15)
- DOP1A (DOP1 leucine zipper like protein A)
- GBF1 (golgi brefeldin A resistant guanine nucleotide exchange factor 1)
- CORO7 (coronin 7)
- RAB14 (RAB14, member RAS oncogene family)
- DOP1B (DOP1 leucine zipper like protein B)
